ERK1 activation
Homo sapiens, Harmonizome dataset Reactome Pathways 2014

Set type: pathway

Genes (10):
- CDK1 (cyclin dependent kinase 1)
- IL6 (interleukin 6)
- IL6R (interleukin 6 receptor)
- IL6ST (interleukin 6 cytokine family signal transducer)
- JAK1 (Janus kinase 1)
- JAK2 (Janus kinase 2)
- MAP2K1 (mitogen-activated protein kinase kinase 1)
- MAPK3 (mitogen-activated protein kinase 3)
- PTPN11 (protein tyrosine phosphatase non-receptor type 11)
- TYK2 (tyrosine kinase 2)
